Christianson syndrome
Homo sapiens, GenCC gene-disease validity submissions

Identifier: MONDO:0010278

Genes (1):
- SLC9A6 (solute carrier family 9 member A6): definitive (x-linked, ClinGen) PMID:18342287 PMID:20395263; supportive (x-linked, Orphanet) PMID:18342287; strong (x-linked, PanelApp Australia) PMID:18342287 PMID:19377476; definitive (x-linked, G2P) PMID:10528855 PMID:18342287
